Calcium transport
Homo sapiens, Human Protein Atlas

Genes (109):
CACNB4, CACNA1A, CHRNA10, CACNB3, STIM2, SLC24A2, MCOLN1, CACNA2D4, RYR1, CNGA2, PKD1L1, SLC24A3, CATSPER3, SLC24A4, TRPC7, CALHM1, TMEM37, CACNA2D1, PKD1L3, ATP2A1, CACNA1C, CLCA1, TRPV5, ATP2A2, CACNG6,
TRPC6, TRPC1, CACNG7, CNGB1, TRPV1, ATP2B2, SLC24A5, ORAI1, CACNG1, RYR2, ATP2B1, CALHM3, CACNB1, CACNA1F, TRPC4, TRPC5, CACNA2D2, CNGA3, TRPA1, CACNA1H, CACNA1B, CACHD1, TRPV3, ATP2C1, BSPRY,
TRPM7, SLC8A2, CACNA1D, CACNG8, ASIC1, CACNG4, TRPV6, TRPC3, STIM1, EFHB, TRPM3, SLC8A3, CATSPER1, TPCN2, ATP2B4, TRPV4, CNGA1, MCUR1, ORAI2, CACNG3, CACNA1G, SLC24A1, CACNB2, PKD2L1, ORAI3,
LETM1, SELENOK, CATSPER2, CACNA1E, PKD2, CRACR2A, CHRNA9, TRPM2, SMDT1, RYR3, CACNG2, CACNA1S, PANX1, MCUB, CACNA1I, CNGA4, ATP2C2, MCOLN2, TPCN1, ITPR1, ATP2B3, SARAF, TMCO1, CATSPER4, SLC8A1,
ITPR3, MCU, ITPR2, CACNA2D3, TRPV2, TRPM6, MICU1, SLC8B1, ATP2A3
